pancreatic epsilon cell differentiation (GO:0090104)
Danio rerio, FishEnrichr library GO Biological Process GeneRIF Predicted zscore

Set type: genes predicted for the term from their co-expression with genes already linked to it

Genes (108):
- otpb (orthopedia homeobox b)
- tnnt3a (troponin T type 3a (skeletal, fast))
- dlc (deltaC)
- epha4a (eph receptor A4a)
- isl1a (ISL LIM homeobox 1a)
- gli2a (GLI family zinc finger 2a)
- evx2 (even-skipped homeobox 2)
- tm4sf5 (transmembrane 4 L six family member 5)
- apoa4b.1 (apolipoprotein A4 b, tandem duplicate 1)
- gar1 (GAR1 ribonucleoprotein)
- fabp6 (fatty acid binding protein 6, ileal (gastrotropin))
- six3b (SIX homeobox 3b)
- dla (deltaA)
- sp9 (sp9 transcription factor)
- her2 (hairy-related 2)
- smyhc1 (slow myosin heavy chain 1)
- nes (nestin)
- hoxb4a (homeobox B4a)
- vsx1 (visual system homeobox 1 homolog, chx10-like)
- meis1b (Meis homeobox 1 b)
- ascl1b (achaete-scute family bHLH transcription factor 1b)
- ush1c (Usher syndrome 1C)
- hmx1 (H6 family homeobox 1)
- ascl1a (achaete-scute family bHLH transcription factor 1a)
- hoxc9a (homeobox C9a)
- col18a1a (collagen type XVIII alpha 1 chain a)
- notch3 (notch receptor 3)
- myf5 (myogenic factor 5)
- fabp1b.1 (fatty acid binding protein 1b, tandem duplicate 1)
- slc34a2a (solute carrier family 34 member 2a)
- rps19 (ribosomal protein S19)
- mnx2b (motor neuron and pancreas homeobox 2b)
- frem3 (Fras1 related extracellular matrix 3)
- fabp2 (fatty acid binding protein 2, intestinal)
- rpl22l1 (ribosomal protein L22-like 1)
- otpa (orthopedia homeobox a)
- rpl36 (ribosomal protein L36)
- tnnt2c (troponin T2c, cardiac)
- chrnd (cholinergic receptor nicotinic delta subunit)
- arxa (aristaless related homeobox a)
- her8a (hairy-related 8a)
- dbx1b (developing brain homeobox 1b)
- pax6b (paired box 6b)
- otx2b (orthodenticle homeobox 2b)
- pdx1 (pancreatic and duodenal homeobox 1)
- pitx3 (paired-like homeodomain 3)
- pax2a (paired box 2a)
- naca (nascent polypeptide associated complex subunit alpha)
- tbx2a (T-box transcription factor 2a)
- ccndx (cyclin Dx)
- isl2a (ISL LIM homeobox 2a)
- sec31a (SEC31 homolog A, COPII coat complex component)
- fezf2 (FEZ family zinc finger 2)
- pax6a (paired box 6a)
- neurog1 (neurogenin 1)
- egfl6 (EGF like domain multiple 6)
- asah2 (N-acylsphingosine amidohydrolase 2)
- cd36 (CD36 molecule (CD36 blood group))
- igf2bp1 (insulin like growth factor 2 mRNA binding protein 1)
- vsx2 (visual system homeobox 2)
- sox21a (SRY-box transcription factor 21a)
- dld (deltaD)
- efemp2a (EGF-like fibulin extracellular matrix protein 2a)
- olig4 (oligodendrocyte transcription factor 4)
- cyp26c1 (cytochrome P450 family 26 subfamily C member 1)
- gsk3ba (glycogen synthase kinase 3 beta, genome duplicate a)
- zbtb16a (zinc finger and BTB domain containing 16a)
- lhx5 (LIM homeobox 5)
- her12 (hairy-related 12)
- nkx6-1 (NK6 homeobox 1)
- tmsb4x (thymosin beta 4 X-linked)
- nkx6-2 (NK6 homeobox 2)
- gbx2 (gastrulation brain homeobox 2)
- en2a (engrailed homeobox 2a)
- atp2a1 (ATPase sarcoplasmic/endoplasmic reticulum Ca2+ transporting 1)
- jam3b (junctional adhesion molecule 3b)
- cdkn1ca (cyclin dependent kinase inhibitor 1Ca)
- hoxd4a (homeobox D4a)
- alcama (activated leukocyte cell adhesion molecule a)
- mab21l1 (mab-21-like 1)
- cav3 (caveolin 3)
- ewsr1a (EWS RNA binding protein 1a)
- nr2f2 (nuclear receptor subfamily 2, group F, member 2)
- tfap2a (transcription factor AP-2 alpha)
- gamt (guanidinoacetate N-methyltransferase)
- cep131 (centrosomal protein 131)
- fus (FUS DNA/RNA binding protein)
- irx4a (iroquois homeobox 4a)
- rax (retina and anterior neural fold homeobox)
- meox1 (mesenchyme homeobox 1)
- mdka (midkine a)
- nr2f1a (nuclear receptor subfamily 2, group F, member 1a)
- slc6a9 (solute carrier family 6 member 9)
- tox (thymocyte selection-associated high mobility group box)
- mnx1 (motor neuron and pancreas homeobox 1)
- cdh2 (cadherin 2, type 1, N-cadherin (neuronal))
- ripply1 (ripply transcriptional repressor 1)
- myo1b (myosin IB)
- cyp3a65 (cytochrome P450, family 3, subfamily A, polypeptide 65)
- crabp2a (cellular retinoic acid binding protein 2, a)
- col4a6 (collagen, type IV, alpha 6)
- zeb1b (zinc finger E-box binding homeobox 1b)
- meis3 (myeloid ecotropic viral integration site 3)
- greb1 (growth regulating estrogen receptor binding 1)
- rpl22 (ribosomal protein L22)
- col4a5 (collagen type IV alpha 5 chain)
- ptmab (prothymosin alpha b)
- hoxb8a (homeobox B8a)
